DNA-templated transcription
Mus musculus, Gene Ontology annotations

The synthesis of an RNA transcript from a DNA template.

Identifier: GO:0006351
Synonyms: DNA-dependent transcription; transcription, DNA-dependent; transcription, DNA-templated
Parent terms: is a RNA biosynthetic process; part of gene expression
Child terms with annotated genes: promoter clearance during DNA-templated transcription (9); DNA-templated transcription initiation (203); DNA-templated transcription termination (35); DNA-templated transcription elongation (90); transcription by RNA polymerase I (33); transcription by RNA polymerase II (322); transcription by RNA polymerase III (36); mitochondrial transcription (12); mRNA transcription (61); snRNA transcription (14); rRNA transcription (26); tRNA transcription (5); miRNA transcription (3); piRNA transcription (1); lncRNA transcription (4)
Aspect: biological process
Further genes annotated only to more specific terms: 372
Evidence codes: IDA direct assay; IEA electronic annotation; IMP mutant phenotype; ISA sequence alignment; ISO sequence orthology; ISS sequence or structural similarity; TAS traceable author statement

Genes annotated directly (29):
- Klf4 (Kruppel-like transcription factor 4 (gut)): involved in, IMP PMID:23372771
- E2f1 (E2F transcription factor 1): involved in, IDA PMID:11672531
- Hinfp (histone H4 transcription factor): involved in, IMP PMID:19590016
- Pias2 (protein inhibitor of activated STAT 2): acts upstream of or within, IDA PMID:9256341
- Jun (Jun proto-oncogene, AP-1 transcription factor subunit): involved in, ISO; IEA
- Hivep2 (human immunodeficiency virus type I enhancer binding protein 2): acts upstream of or within, TAS PMID:11668343
- Rfx3 (regulatory factor X, 3 (influences HLA class II expression)): involved in, IMP PMID:19671664
- Zbtb7a (zinc finger and BTB domain containing 7a): involved in, IMP PMID:29813070
- Stat1 (signal transducer and activator of transcription 1): acts upstream of or within, IMP PMID:15485925
- Scx (scleraxis scleraxis bHLH transcription factor): involved in, IDA PMID:9328840
- Nfat5 (nuclear factor of activated T cells 5): acts upstream of or within, TAS PMID:11233530
- Zbtb33 (zinc finger and BTB domain containing 33): acts upstream of or within, ISA PMID:10207085
- Mkrn2 (makorin, ring finger protein, 2): involved in, ISS
- Pdx1 (pancreatic and duodenal homeobox 1): involved in, ISO; IEA
- Taf4 (TATA-box binding protein associated factor 4): acts upstream of or within, TAS PMID:11557891; IDA PMID:11570813 | involved in, IEA
- Xab2 (XPA binding protein 2): involved in, ISS; IEA; ISO
- Thap1 (THAP domain containing, apoptosis associated protein 1): involved in, ISS; IEA; ISO
- Tcerg1 (transcription elongation regulator 1 (CA150)): acts upstream of or within, ISS PMID:10578054
- Mtf1 (metal response element binding transcription factor 1): involved in, IDA PMID:24529376
- Aff3 (AF4/FMR2 family, member 3): acts upstream of or within, TAS PMID:11923441
- Ppp1r1b (protein phosphatase 1, regulatory inhibitor subunit 1B): acts upstream of or within, IMP PMID:10854268
- Fhl5 (four and a half LIM domains 5): acts upstream of or within, TAS PMID:10086359
- Nr4a2 (nuclear receptor subfamily 4, group A, member 2): involved in, IDA PMID:19144721; IEA; ISO
- Rela (Rela proto-oncogene, NFKB subunit): involved in, IMP PMID:29813070
- Foxd3 (forkhead box D3): acts upstream of or within, TAS PMID:11684651
- Col4a2 (collagen, type IV, alpha 2): involved in, IDA PMID:17525254
- Aff1 (AF4/FMR2 family, member 1): acts upstream of or within, TAS PMID:11923441
- Mlf1 (myeloid leukemia factor 1): involved in, IDA PMID:17008314
- Slc39a8 (solute carrier family 39 (metal ion transporter), member 8): acts upstream of, IMP PMID:24529376

Genes annotated directly: involved in, IEA (71):
Cbfa2t2, Cbfa2t3, Ccnh, Cdc5lrt8, Cdc5lrt9, Cebpa, Cebpb, Cebpd, Cebpe, Cebpg, Dido1, Dmtf1l, Elk3, Erfl, Erg, Etv3l, Gpbp1, Gpbp1l1, Gtf2h1, Gtf2h2, Hira, Hoxa9, Hoxb9, Hoxc9, Hoxd9,
Ino80, Irf5, Lin9, Mideas, Nfil3, Nr1h5, Phf3, Polr1a, Polr1b, Polr1c, Polr1d, Polr1e, Polr1f, Polr1h, Polr2a, Polr2b, Polr2c, Polr2e, Polr2f, Polr2g, Polr2h, Polr2i, Polr2j, Polr2k, Polr2l,
Polr3a, Polr3b, Polr3c, Polr3e, Polr3h, Polr3k, Polrmt, Runx1t1, Rxra, Rxrb, Rxrg, Scai, Spocd1, Taf4b, Tcea1, Tcea2, Tcea3, Tceanc, Tceanc2, Tead4, Zfpm2

Genes annotated directly: involved in, ISO (4):
- Myc (Myc proto-oncogene, bHLH transcription factor)
- Mitf (melanogenesis associated transcription factor)
- Fubp3 (far upstream element (FUSE) binding protein 3)
- Creb3 (cAMP responsive element binding protein 3)

Genes annotated directly: involved in, IEA; ISO (6):
- Mef2a (myocyte enhancer factor 2A)
- Pax8 (paired box 8)
- Smad1 (SMAD family member 1)
- Smad4 (SMAD family member 4)
- Hoxd3 (homeobox D3)
- Nkx2-9 (NK2 homeobox 9)
